Relations of Homo sapiens CISD2 in curated interaction databases, through Pathway Commons

CISD2 interacts with ACRV1 (IntAct) [PMID 32814053]; ADCY9 (BioGRID) [PMID 33961781]; ADIPOR2 (BioGRID) [PMID 35993436]; AGR2 (BioGRID) [PMID 30575818]; AIG1 (IntAct/BioGRID) [PMID 32296183]; AKAP1 (BioGRID) [PMID 34079125]; APOL2 (IntAct/BioGRID) [PMID 32296183]; APP (BioGRID) [PMID 21832049]; AQP10 (IntAct/BioGRID) [PMID 32296183]; ARF6 (BioGRID) [PMID 34079125]; ARL1 (BioGRID) [PMID 35844135]; ASIC4 (IntAct/BioGRID) [PMID 28514442, 33961781]; ATG9A (BioGRID) [PMID 33961781, 34369648]; ATL1 (IntAct) [PMID 32814053]; ATP1B1 (BioGRID) [PMID 33961781]; ATP2A1 (BioGRID) [PMID 34079125]; ATXN3 (BioGRID) [PMID 29111377]; B3GAT1 (BioGRID) [PMID 34079125]; BAD (IntAct) [PMID 20010695]; BCAP31 (BioGRID) [PMID 34079125]; BCL2 (IntAct/BioGRID) [PMID 20010695]; BCL2L2 (IntAct/BioGRID) [PMID 32296183]; BCL2L2-PABPN1 (IntAct/BioGRID) [PMID 32296183]; BET1 (IntAct/BioGRID) [PMID 32296183]; BMP10 (IntAct/BioGRID) [PMID 32296183].
CISD2 interacts with BTN2A2 (IntAct/BioGRID) [PMID 32296183]; C14orf180 (IntAct/BioGRID) [PMID 32296183]; C1orf216 (IntAct) [PMID 32814053]; C2CD2L (IntAct/BioGRID) [PMID 32296183]; C3orf18 (BioGRID) [PMID 33961781]; C3orf52 (BioGRID) [PMID 33961781]; C4orf3 (IntAct/BioGRID) [PMID 32296183]; CA9 (BioGRID) [PMID 28692057]; CANX (IntAct/BioGRID) [PMID 20010695, 35271311]; CAPZB (BioGRID) [PMID 35271311]; CCDC47 (BioGRID) [PMID 35271311]; CDC42 (BioGRID) [PMID 31871319]; CDIPT (IntAct/BioGRID) [PMID 32296183]; CENPM (BioGRID) [PMID 33961781]; CFHR5 (IntAct/BioGRID) [PMID 32296183]; CFTR (IntAct) [PMID 36012204]; CHRNA4 (BioGRID) [PMID 33961781]; CHRNA9 (IntAct/BioGRID) [PMID 26186194, 28514442, 33961781]; CHRNB1 (BioGRID) [PMID 33961781]; CHRNB2 (BioGRID) [PMID 33961781]; CHRND (IntAct/BioGRID) [PMID 28514442, 33961781]; CISD1 (BioGRID) [PMID 33961781]; CKAP4 (BioGRID) [PMID 34079125]; CLDN10 (IntAct/BioGRID) [PMID 32296183]; CLN6 (IntAct/BioGRID) [PMID 32296183].
CISD2 interacts with COPA (BioGRID) [PMID 35271311]; COPB2 (BioGRID) [PMID 35271311]; COPE (BioGRID) [PMID 35271311]; COQ9 (BioGRID) [PMID 27499296]; COX4I1 (BioGRID) [PMID 26344197]; CRELD1 (BioGRID) [PMID 33961781]; CYBC1 (IntAct/BioGRID) [PMID 32296183]; CYCS (IntAct) [PMID 20010695]; DERL1 (BioGRID) [PMID 34079125]; DHFR2 (BioGRID) [PMID 34079125]; DNAJC1 (BioGRID) [PMID 33957083]; DNAJC16 (BioGRID) [PMID 33957083]; DNAJC22 (BioGRID) [PMID 33957083]; DNAJC25 (BioGRID) [PMID 33957083]; DYNLL2 (BioGRID) [PMID 35271311]; EHHADH (IntAct/BioGRID) [PMID 32296183]; ELAVL1 (BioGRID) [PMID 19322201]; ELOVL5 (BioGRID) [PMID 34079125]; EMD (IntAct/BioGRID) [PMID 32296183, 34079125]; ERGIC1 (BioGRID) [PMID 34079125]; ERGIC2 (BioGRID) [PMID 34079125]; FAM241B (IntAct/BioGRID) [PMID 32296183]; FKBP8 (BioGRID) [PMID 32877691]; GALNT15 (IntAct/BioGRID) [PMID 32296183]; GAST (IntAct/BioGRID) [PMID 32296183].
CISD2 interacts with GH1 (IntAct) [PMID 17353931]; GJD3 (BioGRID) [PMID 34079125]; GPR37L1 (IntAct/BioGRID) [PMID 32296183]; GRIN1 (BioGRID) [PMID 33961781]; GRIN2A (BioGRID) [PMID 33961781]; H2AP (BioGRID) [PMID 33961781]; HHATL (IntAct/BioGRID) [PMID 32296183]; HLA-C (IntAct/BioGRID) [PMID 26186194, 28514442, 33961781]; HMOX2 (IntAct/BioGRID) [PMID 26186194, 28514442, 33961781]; HNRNPD (BioGRID) [PMID 35271311]; HRAS (IntAct) [PMID 30194290]; HSD17B11 (BioGRID) [PMID 34079125]; HSD3B7 (BioGRID) [PMID 34079125]; IER3 (IntAct/BioGRID) [PMID 32296183]; IKBKE (IntAct) [PMID 17353931]; IL17RB (IntAct/BioGRID) [PMID 28514442, 33961781]; IL1R2 (IntAct/BioGRID) [PMID 28514442, 33961781]; IMMP2L (IntAct/BioGRID) [PMID 31617661]; KCNA2 (BioGRID) [PMID 33961781]; KCNE3 (BioGRID) [PMID 33961781]; KIR2DL3 (IntAct/BioGRID) [PMID 32296183]; KIR3DL2 (IntAct/BioGRID) [PMID 28514442, 33961781]; KRAS (IntAct/BioGRID) [PMID 30194290]; LAMP1 (BioGRID) [PMID 34079125]; LAMP2 (BioGRID) [PMID 34079125].
CISD2 interacts with LAMP3 (BioGRID) [PMID 34079125]; LDLRAD1 (BioGRID) [PMID 33961781]; LEPROTL1 (IntAct/BioGRID) [PMID 32296183]; LMBR1L (BioGRID) [PMID 31073040]; LMNA (BioGRID) [PMID 22412018, 34079125]; LMNB1 (BioGRID) [PMID 34079125]; LNPK (BioGRID) [PMID 34079125]; LRP10 (IntAct/BioGRID) [PMID 32296183]; LRP3 (BioGRID) [PMID 33961781]; LRRC59 (BioGRID) [PMID 34079125]; LRRTM1 (IntAct/BioGRID) [PMID 28514442, 33961781]; LTBR (IntAct/BioGRID) [PMID 26186194, 28514442, 33961781]; MAN2B2 (IntAct/BioGRID) [PMID 32296183]; MAPT (IntAct) [PMID 35063084]; MARCHF5 (BioGRID) [PMID 32877691]; MIP (IntAct/BioGRID) [PMID 32296183]; MPL (BioGRID) [PMID 33961781]; MTCH2 (BioGRID) [PMID 32877691]; MYORG (IntAct/BioGRID) [PMID 28514442, 33961781]; NAPB (IntAct/BioGRID) [PMID 32296183]; NDUFA4 (BioGRID) [PMID 27499296]; NRAS (IntAct/BioGRID) [PMID 30194290]; NRG1 (IntAct/BioGRID) [PMID 26186194, 28514442, 33961781]; NRG4 (IntAct/BioGRID) [PMID 32296183]; NSG1 (IntAct/BioGRID) [PMID 32296183].
CISD2 interacts with OSBP (BioGRID) [PMID 35271311]; OTULINL (BioGRID) [PMID 31056421]; PACC1 (IntAct/BioGRID) [PMID 28514442, 33961781]; PANX1 (BioGRID) [PMID 34079125]; PBXIP1 (BioGRID) [PMID 33961781]; PCDH10 (BioGRID) [PMID 33961781]; PCDHA4 (IntAct/BioGRID) [PMID 28514442, 33961781]; PCDHAC1 (IntAct/BioGRID) [PMID 28514442, 33961781]; PCDHB7 (IntAct/BioGRID) [PMID 28514442, 33961781]; PCDHGC4 (BioGRID) [PMID 33961781]; PGAP2 (IntAct/BioGRID) [PMID 32296183]; PGRMC1 (BioGRID) [PMID 35271311]; PLPP4 (IntAct/BioGRID) [PMID 32296183]; PLPPR2 (IntAct/BioGRID) [PMID 32296183]; PNKP (IntAct/BioGRID) [PMID 32296183]; POMGNT1 (IntAct/BioGRID) [PMID 32296183]; PRKN (BioGRID) [PMID 35256949]; PTPN1 (BioGRID) [PMID 32877691]; PVR (IntAct/BioGRID) [PMID 28514442, 33961781]; PXMP2 (BioGRID) [PMID 34079125]; RAB25 (BioGRID) [PMID 37232246]; RAB35 (BioGRID) [PMID 34079125]; RAB3B (BioGRID) [PMID 34079125]; RAB5A (BioGRID) [PMID 34079125]; RAB5C (BioGRID) [PMID 34079125].
CISD2 interacts with RAB7A (BioGRID) [PMID 34432599]; RAB9A (BioGRID) [PMID 34079125]; RAC2 (BioGRID) [PMID 31871319]; RAC3 (BioGRID) [PMID 31871319]; REEP5 (BioGRID) [PMID 34079125]; RHBDD1 (BioGRID) [PMID 31177093]; RHOA (BioGRID) [PMID 31871319]; RHOC (BioGRID) [PMID 31871319]; RHOD (BioGRID) [PMID 31871319]; RHOG (BioGRID) [PMID 31871319]; RPN1 (BioGRID) [PMID 34079125]; RPN2 (BioGRID) [PMID 34079125]; RTN4 (BioGRID) [PMID 35271311]; RTP2 (IntAct/BioGRID) [PMID 32296183]; RUSF1 (IntAct/BioGRID) [PMID 32296183]; SACM1L (BioGRID) [PMID 35271311]; SAR1A (BioGRID) [PMID 35844135]; SCAP (BioGRID) [PMID 33961781]; SEC22A (IntAct/BioGRID) [PMID 32296183]; SEC61B (BioGRID) [PMID 32788342, 34079125, 35271311]; SEC62 (BioGRID) [PMID 34079125]; SEC63 (BioGRID) [PMID 33957083]; SERP2 (IntAct/BioGRID) [PMID 32296183]; SLC13A3 (IntAct/BioGRID) [PMID 32296183]; SLC27A2 (BioGRID) [PMID 33961781].
CISD2 interacts with SLC31A1 (BioGRID) [PMID 33961781]; SLC35B4 (IntAct/BioGRID) [PMID 32296183]; SLC39A4 (IntAct/BioGRID) [PMID 26186194, 28514442, 33961781]; SMIM1 (IntAct/BioGRID) [PMID 32296183]; SNORC (IntAct/BioGRID) [PMID 32296183]; SPAG8 (IntAct) [PMID 32814053]; SPP1 (BioGRID) [PMID 22779921]; SQSTM1 (BioGRID) [PMID 33545068]; SSR1 (BioGRID) [PMID 34079125]; ST7 (BioGRID) [PMID 29395067]; STIM1 (BioGRID) [PMID 34079125]; STIM2 (IntAct/BioGRID) [PMID 28514442, 33961781]; STS (IntAct/BioGRID) [PMID 28514442, 33961781]; STUB1 (IntAct) [PMID 32814053]; STX12 (IntAct/BioGRID) [PMID 32296183]; STX4 (BioGRID) [PMID 34079125]; STX7 (IntAct/BioGRID) [PMID 32296183, 34079125]; TAX1BP1 (BioGRID) [PMID 33545068]; TBK1 (BioGRID) [PMID 37506885]; TCTN2 (IntAct/BioGRID) [PMID 26638075]; TCTN3 (IntAct/BioGRID) [PMID 26638075]; TGOLN2 (BioGRID) [PMID 35696571]; THSD7B (IntAct/BioGRID) [PMID 32296183]; TLR3 (BioGRID) [PMID 33961781]; TMED10 (BioGRID) [PMID 35271311].
CISD2 interacts with TMEM106A (BioGRID) [PMID 33961781]; TMEM178A (BioGRID) [PMID 33961781]; TMEM187 (IntAct/BioGRID) [PMID 32296183]; TMEM216 (IntAct/BioGRID) [PMID 26638075]; TMEM243 (IntAct/BioGRID) [PMID 32296183]; TMEM43 (IntAct/BioGRID) [PMID 32296183]; TMEM63A (IntAct/BioGRID) [PMID 28514442, 33961781]; TMEM63C (BioGRID) [PMID 33961781]; TMEM86A (IntAct/BioGRID) [PMID 32296183]; TMPO (BioGRID) [PMID 34079125]; TMPRSS3 (IntAct/BioGRID) [PMID 28514442, 33961781]; TMPRSS4 (BioGRID) [PMID 34709727]; TMT1A (BioGRID) [PMID 34079125]; TRIM67 (BioGRID) [PMID 36215168]; TSPAN10 (BioGRID) [PMID 33961781]; TSPAN33 (IntAct/BioGRID) [PMID 32296183]; TTPA (IntAct/BioGRID) [PMID 32296183]; TUBA8 (BioGRID) [PMID 32296183]; VAMP4 (IntAct/BioGRID) [PMID 32296183]; VAPA (BioGRID) [PMID 35271311]; VAPB (BioGRID) [PMID 35271311]; VDAC1 (BioGRID) [PMID 26344197]; VDAC2 (BioGRID) [PMID 26344197]; VDAC3 (BioGRID) [PMID 26344197]; VKORC1L1 (IntAct/BioGRID) [PMID 32296183].
CISD2 interacts with VMP1 (IntAct/BioGRID) [PMID 30833792]; YIPF6 (IntAct/BioGRID) [PMID 32296183].
CISD2 is in a complex with BCL2 (CORUM) [PMID 20010695].